R4
Caenorhabditis elegans, WormBase anatomy annotations

Precursor of cells that form male sensory ray 4.

Identifier: WBbt:0006935
Parent terms: is a ray precursor cell

Genes expressed here (7):
- bro-1 (Core-binding factor subunit beta homolog bro-1): WBPaper00030954
- egl-5 (Homeobox protein egl-5): WBPaper00005923
- hlh-2 (Helix-loop-helix protein hlh-2): WBPaper00004492
- lin-32 (Protein lin-32): WBPaper00004324; WBPaper00004492; WBPaper00031700
- mab-20 (Semaphorin-2A): WBPaper00003939
- madd-2 (E3 ubiquitin-protein ligase TRIM9): WBPaper00036485
- rnt-1 (Runt-related transcription factor rnt-1): WBPaper00026868
